# Brain - Spinal Cord (Cervical C-1) Male 40-49

Organism: Homo sapiens
Source: Enrichr library GTEx Tissues V8 2023
Set type: genes expressed above or below average in a tissue or tissue sample
Resource: https://gtexportal.org/home/

Up-regulated or higher (100):
- ABCA2 (ATP binding cassette subfamily A member 2)
- AGPAT4 (1-acylglycerol-3-phosphate O-acyltransferase 4)
- ANKRD40 (ankyrin repeat domain 40)
- ANLN (anillin, actin binding protein)
- APLP1 (amyloid beta precursor like protein 1)
- BACE1 (beta-secretase 1)
- BCAS1 (brain enriched myelin associated protein 1)
- C21orf91 (chromosome 21 open reading frame 91)
- CA14 (carbonic anhydrase 14)
- CARNS1 (carnosine synthase 1)
- CDK18 (cyclin dependent kinase 18)
- CHADL (chondroadherin like)
- CLDN11 (claudin 11)
- CLDND1 (claudin domain containing 1)
- CMTM5 (CKLF like MARVEL transmembrane domain containing 5)
- CNDP1 (carnosine dipeptidase 1)
- CNP (2',3'-cyclic nucleotide 3' phosphodiesterase)
- CNTN2 (contactin 2)
- CNTNAP4 (contactin associated protein family member 4)
- CTNNA3 (catenin alpha 3)
- DBNDD2 (dysbindin domain containing 2)
- DPYSL5 (dihydropyrimidinase like 5)
- DYNC1LI2 (dynein cytoplasmic 1 light intermediate chain 2)
- ENPP6 (ectonucleotide pyrophosphatase/phosphodiesterase 6)
- ERMN (ermin)
- EVI2A (ecotropic viral integration site 2A)
- FA2H (fatty acid 2-hydroxylase)
- FEZ1 (fasciculation and elongation protein zeta 1)
- FGFR2 (fibroblast growth factor receptor 2)
- FMNL2 (formin like 2)
- FNTB (farnesyltransferase, CAAX box, subunit beta)
- GAL3ST1 (galactose-3-O-sulfotransferase 1)
- GFAP (glial fibrillary acidic protein)
- GJC2 (gap junction protein gamma 2)
- GPM6B (glycoprotein M6B)
- GPR37 (G protein-coupled receptor 37)
- GPR62 (G protein-coupled receptor 62)
- HAPLN2 (hyaluronan and proteoglycan link protein 2)
- HMSD (histocompatibility minor serpin domain containing)
- HOXB8 (homeobox B8)
- HOXD1 (homeobox D1)
- KLHL32 (kelch like family member 32)
- KLK6 (kallikrein related peptidase 6)
- LANCL1 (LanC like glutathione S-transferase 1)
- LHPP (phospholysine phosphohistidine inorganic pyrophosphate phosphatase)
- LRRC63 (leucine rich repeat containing 63)
- MAG (myelin associated glycoprotein)
- MARCKSL1 (MARCKS like 1)
- MBP (myelin basic protein)
- MOBP (myelin associated oligodendrocyte basic protein)
- MOG (myelin oligodendrocyte glycoprotein)
- MTMR10 (myotubularin related protein 10)
- MTURN (maturin, neural progenitor differentiation regulator homolog)
- MVB12B (multivesicular body subunit 12B)
- MYRF (myelin regulatory factor)
- NIPA1 (NIPA magnesium transporter 1)
- NKAIN2 (sodium/potassium transporting ATPase interacting 2)
- NKX2-2 (NK2 homeobox 2)
- NKX6-2 (NK6 homeobox 2)
- OR2L13 (olfactory receptor family 2 subfamily L member 13)
- OR2L2 (olfactory receptor family 2 subfamily L member 2)
- OR9A2 (olfactory receptor family 9 subfamily A member 2)
- PAQR4 (progestin and adipoQ receptor family member 4)
- PAQR6 (progestin and adipoQ receptor family member 6)
- PAQR8 (progestin and adipoQ receptor family member 8)
- PEA15 (proliferation and apoptosis adaptor protein 15)
- PEX5L (peroxisomal biogenesis factor 5 like)
- PIP4K2A (phosphatidylinositol-5-phosphate 4-kinase type 2 alpha)
- PKP4 (plakophilin 4)
- PLEKHB1 (pleckstrin homology domain containing B1)
- PLP1 (proteolipid protein 1)
- PRR18 (proline rich 18)
- PRRG1 (proline rich and Gla domain 1)
- RAPGEF5 (Rap guanine nucleotide exchange factor 5)
- RASSF2 (Ras association domain family member 2)
- S100B (S100 calcium binding protein B)
- SEC14L5 (SEC14 like lipid binding 5)
- SEMA4D (semaphorin 4D)
- SIRT2 (sirtuin 2)
- SLAIN1 (SLAIN family member 1)
- SLC44A1 (solute carrier family 44 member 1)
- SLC5A11 (solute carrier family 5 member 11)
- SLC6A5 (solute carrier family 6 member 5)
- SPOCK3 (SPARC (osteonectin), cwcv and kazal like domains proteoglycan 3)
- STMN4 (stathmin 4)
- SYNJ2 (synaptojanin 2)
- TBC1D12 (TBC1 domain family member 12)
- TF (transferrin)
- TMEM144 (transmembrane protein 144)
- TMEM151A (transmembrane protein 151A)
- TMEM278 (transmembrane protein 278)
- TNFRSF21 (TNF receptor superfamily member 21)
- TP53INP2 (tumor protein p53 inducible nuclear protein 2)
- TRAK2 (trafficking kinesin protein 2)
- TTYH2 (tweety family member 2)
- TUBA1A (tubulin alpha 1a)
- UGT8 (UDP glycosyltransferase 8)
- ZFP57 (ZFP57 zinc finger protein)
- ZNF488 (zinc finger protein 488)
- ZNF536 (zinc finger protein 536)
